Gene set: Cervical high grade squamous intraepithelial lesion
Species: Homo sapiens
Database: Enrichr library DisGeNET
Set type: genes associated with a disease
Resource: https://www.disgenet.org

Genes (31):
- CD44 (CD44 molecule (IN blood group))
- MIR424 (microRNA 424)
- LMLN (leishmanolysin like peptidase)
- SEC14L2 (SEC14 like lipid binding 2)
- MIR203A (microRNA 203a)
- CADM1 (cell adhesion molecule 1)
- FHIT (fragile histidine triad diadenosine triphosphatase)
- USO1 (USO1 vesicle transport factor)
- GSTT1 (glutathione S-transferase theta 1)
- FLNB (filamin B)
- MSMB (microseminoprotein beta)
- CDKN2A (cyclin dependent kinase inhibitor 2A)
- ENPEP (glutamyl aminopeptidase)
- STS (steroid sulfatase)
- MCM7 (minichromosome maintenance complex component 7)
- TMPRSS13 (transmembrane serine protease 13)
- IL10 (interleukin 10)
- CYP2D6 (cytochrome P450 family 2 subfamily D member 6 (gene/pseudogene))
- MST1 (macrophage stimulating 1)
- VEGFA (vascular endothelial growth factor A)
- IL1A (interleukin 1 alpha)
- LAMB2 (laminin subunit beta 2)
- MIR375 (microRNA 375)
- IBSP (integrin binding sialoprotein)
- TFPI (tissue factor pathway inhibitor)
- NXF1 (nuclear RNA export factor 1)
- TP53 (tumor protein p53)
- PDXP (pyridoxal phosphatase)
- MCM2 (minichromosome maintenance complex component 2)
- PTGS2 (prostaglandin-endoperoxide synthase 2)
- PYCARD (PYD and CARD domain containing)
